# lipopolysaccharide-mediated signaling pathway

Organism: Homo sapiens
Source: miEAA, miRPathDB GO Biological process mature

microRNAs (17):
- hsa-miR-125a-5p
- hsa-miR-125b-5p
- hsa-miR-126-3p
- hsa-miR-130a-3p
- hsa-miR-143-3p
- hsa-miR-146a-5p
- hsa-miR-19a-3p
- hsa-miR-205-5p
- hsa-miR-21-5p
- hsa-miR-214-3p
- hsa-miR-22-3p
- hsa-miR-24-3p
- hsa-miR-422a
- hsa-miR-451a
- hsa-miR-585-3p
- hsa-miR-630
- hsa-miR-668-3p
